GO term: regulation of glycoprotein biosynthetic process
Species: Homo sapiens
Database: Gene Ontology annotations
Description: Any process that modulates the rate, frequency, or extent of the chemical reactions and pathways resulting in the formation of a glycoprotein, a protein that contains covalently bound glycose (i.e. monosaccharide) residues; the glycose occurs most commonly as oligosaccharide or fairly small polysaccharide but occasionally as monosaccharide.
Identifier: GO:0010559
Parent terms: is a regulation of macromolecule biosynthetic process; is a regulation of glycoprotein metabolic process
Regulates: regulates glycoprotein biosynthetic process
Child terms with annotated genes: positive regulation of glycoprotein biosynthetic process (14); negative regulation of glycoprotein biosynthetic process (29); regulation of amyloid precursor protein biosynthetic process (27); regulation of protein O-linked glycosylation (4)
Aspect: biological process
Evidence codes: IBA biological aspect of ancestor; IDA direct assay; IEA electronic annotation; IMP mutant phenotype

Genes annotated directly (3):
- GATA1 (GATA binding protein 1): involved in, IMP PMID:15701726; IEA
- ACER2 (alkaline ceramidase 2): involved in, IMP PMID:20089856
- CCDC134 (coiled-coil domain containing 134): involved in, IDA PMID:39509507; IBA

Further genes annotated to more specific terms (46):
- ABCA2 (ATP binding cassette subfamily A member 2)
- ABCA7 (ATP binding cassette subfamily A member 7)
- ACOT8 (acyl-CoA thioesterase 8)
- ADAM10 (ADAM metallopeptidase domain 10)
- AGO2 (argonaute RISC catalytic component 2)
- BACE2 (beta-secretase 2)
- CCL19 (C-C motif chemokine ligand 19)
- CCL21 (C-C motif chemokine ligand 21)
- CHP1 (calcineurin like EF-hand protein 1)
- CTNNB1 (catenin beta 1)
- FAM20B (FAM20B glycosaminoglycan xylosylkinase)
- GDPD5 (glycerophosphodiester phosphodiesterase domain containing 5)
- HBEGF (heparin binding EGF like growth factor)
- IGF1 (insulin like growth factor 1)
- IL33 (interleukin 33)
- ITM2A (integral membrane protein 2A)
- ITM2B (integral membrane protein 2B)
- ITM2C (integral membrane protein 2C)
- JAK3 (Janus kinase 3)
- MESD (mesoderm development LRP chaperone)
- MEST (mesoderm specific transcript)
- MGAT4D (MGAT4 family member D)
- MIR101-1 (microRNA 101-1)
- MIR106A (microRNA 106a)
- MIR144 (microRNA 144)
- MIR147A (microRNA 147a)
- MIR153-1 (microRNA 153-1)
- MIR17 (microRNA 17)
- MIR20A (microRNA 20a)
- MIR298 (microRNA 298)
- MIR31 (microRNA 31)
- MIR323A (microRNA 323a)
- MIR455 (microRNA 455)
- MIR520C (microRNA 520c)
- MIR644A (microRNA 644a)
- NECAB1 (N-terminal EF-hand calcium binding protein 1)
- NECAB2 (N-terminal EF-hand calcium binding protein 2)
- NECAB3 (N-terminal EF-hand calcium binding protein 3)
- PLCB1 (phospholipase C beta 1)
- PXYLP1 (2-phosphoxylose phosphatase 1)
- RAMP1 (receptor activity modifying protein 1)
- RECK (reversion inducing cysteine rich protein with kazal motifs)
- SLC2A10 (solute carrier family 2 member 10)
- SOAT1 (sterol O-acyltransferase 1)
- TCF7L2 (transcription factor 7 like 2)
- TM9SF2 (transmembrane 9 superfamily member 2)
